COX20 (Homo sapiens): relations recorded in curated interaction databases

COX20 interacts with AQP6 (IntAct/BioGRID) [PMID 32296183]; C15orf48 (BioGRID) [PMID 27499296]; C1orf56 (IntAct/BioGRID) [PMID 32296183]; CEP170 (IntAct/BioGRID) [PMID 30021884]; CHIA (IntAct/BioGRID) [PMID 32296183]; COMMD4 (BioGRID) [PMID 26186194]; COQ9 (BioGRID) [PMID 27499296]; CREB3L1 (IntAct/BioGRID) [PMID 32296183]; DYNC1H1 (BioGRID) [PMID 32296183]; ECM1 (IntAct/BioGRID) [PMID 28514442]; ERGIC3 (IntAct/BioGRID) [PMID 32296183]; FCER1G (BioGRID) [PMID 32296183]; FUNDC2 (IntAct/BioGRID) [PMID 32296183]; GEMIN4 (BioGRID) [PMID 33961781]; GET1 (IntAct/BioGRID) [PMID 32296183]; GJA8 (IntAct/BioGRID) [PMID 32296183]; GK (BioGRID) [PMID 26186194]; GOLT1A (IntAct/BioGRID) [PMID 32296183]; ITLN1 (BioGRID) [PMID 33961781]; JAGN1 (IntAct/BioGRID) [PMID 32296183]; MAD2L2 (IntAct/BioGRID) [PMID 29656893]; MAOB (IntAct/BioGRID) [PMID 32296183]; MED12 (IntAct/BioGRID) [PMID 26496610]; MT-CO2 (BioGRID) [PMID 23125284]; NAAA (BioGRID) [PMID 33961781].
COX20 interacts with NCBP2AS2 (IntAct/BioGRID) [PMID 32296183]; NDUFA4 (BioGRID) [PMID 27499296]; PGRMC2 (IntAct/BioGRID) [PMID 32296183]; PLEKHA4 (BioGRID) [PMID 31091453]; RAF1 (BioGRID) [PMID 36244648]; RIPK4 (IntAct/BioGRID) [PMID 26972000]; SLC10A1 (IntAct/BioGRID) [PMID 32296183]; SLC10A6 (IntAct/BioGRID) [PMID 32296183]; TCEA2 (IntAct/BioGRID) [PMID 32296183]; TEX44 (IntAct/BioGRID) [PMID 32296183]; TMEM31 (BioGRID) [PMID 32296183]; TMEM35A (IntAct/BioGRID) [PMID 32296183]; TMX2 (IntAct/BioGRID) [PMID 32296183]; UQCC1 (IntAct/BioGRID) [PMID 26186194, 28514442, 33961781]; UQCC2 (IntAct/BioGRID) [PMID 26186194, 28514442, 33961781]; UQCC4 (IntAct/BioGRID) [PMID 28514442, 33961781]; ZNG1A (BioGRID) [PMID 26186194]; ZRANB1 (BioGRID) [PMID 35944360].